GO term: mitotic sister chromatid cohesion
Species: Candida dubliniensis CD36
Database: Gene Ontology annotations
Description: The cell cycle process in which the sister chromatids of a replicated chromosome are joined along the entire length of the chromosome, from their formation in S phase through metaphase during a mitotic cell cycle. This cohesion cycle is critical for high fidelity chromosome transmission.
Identifier: GO:0007064
Parent terms: is a sister chromatid cohesion
Aspect: biological process
Evidence codes: IEA electronic annotation

Genes annotated directly: acts upstream of or within, IEA (4):
CD36_09960, CD36_46680, CD36_82450, MCD1
